digestive juice
Homo sapiens, Harmonizome dataset TISSUES Curated Tissue Protein Expression Evidence Scores

Set type: tissue
Association: protein-tissue associations by integrating evidence from manual literature curation
Measurement: association by literature curation

Genes (22):
ACE2, ADGRG6, ANPEP, APOH, AZGP1, CP, FCGBP, GGT1, HPX, IGHA1, IGHA2, IGHG2, JCHAIN, LCN2, LGALS3BP, ORM1, ORM2, PIGR, SERPINA1, SERPINC1, TF, VNN1
